GO term: meiotic DNA double-strand break processing
Species: Aspergillus nidulans FGSC A4
Database: Gene Ontology annotations
Description: The cell cycle process in which the 5' to 3' exonucleolytic resection of the DNA at the site of the break to form a 3' single-strand DNA overhang occurs. This takes place during meiosis.
Identifier: GO:0000706
Parent terms: is a DNA double-strand break processing; is a meiotic cell cycle process
Aspect: biological process
Evidence codes: IBA biological aspect of ancestor; IEA electronic annotation

Genes annotated directly (2):
- ANIA_02973 (DEAD/DEAH box helicase): involved in, IEA
- ANIA_08259 (putative meiosis-specific topoisomerase Spo11): involved in, IBA
